Organism: Aspergillus nidulans FGSC A4
Source: Gene Ontology annotations
Aspect: molecular function
Evidence codes: IBA biological aspect of ancestor; IDA direct assay; IEA electronic annotation; IMP mutant phenotype; ISA sequence alignment; ISS sequence or structural similarity; RCA reviewed computational analysis

Genes annotated directly (6):
- tubB: enables, ISS
- ANIA_08246 (signal recognition protein srpA): contributes to, IBA | enables, IEA
- rasA: enables, IDA PMID:8035812; IMP PMID:8035812; IBA; IEA; 1 more
- tubA: enables, ISS
- rhoA: enables, IBA; IEA; RCA PMID:19585695
- fadA: enables, IMP PMID:8895563; IEA; ISA PMID:8895563

Genes annotated directly: enables, IBA (9):
ANIA_08270, aspC, ANIA_01223, ANIA_06266, aspA, aspE, ANIA_04708, aspD, aspB

Genes annotated directly: enables, IEA (24):
ANIA_05912, srgA, ANIA_00232, ANIA_00692, ANIA_04038, ANIA_10535, ANIA_10003, ANIA_02107, ANIA_06522, tubC, ANIA_01215, benA, ANIA_04470, ganB, ANIA_04080, ANIA_02244, arfA, guf1, ANIA_03090, ANIA_01084, ANIA_05020, ANIA_01666, ANIA_06191, ANIA_03934

Genes annotated directly: enables, IBA; IEA (49):
ANIA_00347 ANIA_00634 ANIA_00889 ANIA_00953 ANIA_01093 ANIA_01309 ANIA_01322 ANIA_01408 ANIA_01912 ANIA_02063 ANIA_02080 ANIA_02263 ANIA_02438 ANIA_02474 ANIA_03171 ANIA_03434 ANIA_03842 ANIA_04218 ANIA_04281 ANIA_04685 ANIA_04915 ANIA_05106 ANIA_05327 ANIA_05482 ANIA_05536
ANIA_05865 ANIA_06330 ANIA_06334 ANIA_06627 ANIA_06897 ANIA_07206 ANIA_07602 ANIA_08023 ANIA_08796 ANIA_08874 ANIA_09072 ANIA_10691 cdc42 gem1 mef1 mef2 racA rasB rhbA rho2 rho3 rhoC sar1 sey1

Further genes annotated to more specific terms (1):
avaA

GO term: GTPase activity
Catalysis of the reaction: GTP + H2O = GDP + H+ + phosphate.
Identifier: GO:0003924
Parent terms: is a ribonucleoside triphosphate phosphatase activity
Child terms with annotated genes: G protein activity (12); GTPase-dependent fusogenic activity (1)
